Organism: Homo sapiens
Source: Harmonizome dataset GO Biological Process Annotations 2015
Set type: biological process

Genes (7):
CER1 DKK1 MESP1 RPS6KA6 SFRP2 SOX17 TP63

Gene list: negative regulation of mesoderm development
Any process that stops, prevents or reduces the frequency, rate or extent of mesoderm development. (Gene Ontology, GO_2000381)
Link: http://amigo.geneontology.org/amigo/term/GO:2000381
